Set: WM793B
Species: Homo sapiens
Database: Harmonizome dataset COSMIC Cell Line Gene CNV Profiles
Description: The WM793B line was established from skin taken from the primary melanoma of a vertical growth phase lesion taken from the sternum of a patient. (BRENDA Tissue and Enzyme Source Ontology, BTO_0004612)
Set type: cell line
Association: gene-cell line associations by copy number variation of gene across cell lines
Measurement: copy number variation by microarray

High copy number (38):
SP8, ITGB8, ABCB5, RPL23P8, MACC1, TMEM196, MACC1-AS1, POLR1F, MIR3146, FERD3L, TWIST1, SNX13, HDAC9, PRPS1L1, COXFA4, AHR, PHF14, CRPPA, ETV1, TSPAN13, SCIN, AGR3, AGR2, ARL4A, MEOX2,
LRRC72, TMEM106B, ANKMY2, SOSTDC1, VWDE, AGMO, THSD7A, SNORD56, POM121L12, DGKB, PER3P1, HPVC1, BZW2

Low copy number (2):
DMD ALG1L2
